SP2 (Sp2 transcription factor)
Homo sapiens, ChEA3 tissue library, breast

Content: genes co-expressed with the factor in samples of this tissue

Co-expressed genes (300):
PCIF1, CCDC97, WDTC1, PDK2, CREBBP, SRCAP, MED16, ZER1, ATG2A, WBP2, CIC, RAB11B, NCOR2, ABTB1, MED12, NCKIPSD, PEAR1, CBX7, RERE, PACS1, NAA60, AL513122.2, CAMTA2, PTPN18, MAN2A2,
R3HDM2, USP20, TOM1L2, DMTN, CTC-435M10.3, ZNF592, HLA-E, ABHD4, HDAC5, SRF, HCFC1, LTBP4, CYB5R3, MGLL, BET1L, SF1, NCOA1, CX3CL1, PRR12, LRRC32, DCHS1, ZNF865, NFIC, LTBP3, TLE2,
MT-ND5, CAPNS1, CNPPD1, NOTCH3, STRN4, ATN1, INTS1, FNTB, EP300, ARHGEF10L, ATF7, SETD1A, TNXB, CTDSP1, CASKIN2, CHERP, TNS2, LRP10, LMOD1, STK40, ESAM, ARHGAP1, TNS1, ARID5A, TNRC18,
NUP214, LRP5, WASF2, IRF2BP1, PNPLA2, FBXL14, SUN2, SH2D3C, VWF, PAK4, MAP1S, TECPR2, LIMS2, SYNPO, FOXP4, UNK, RAPGEF1, MT-CYB, MYH11, AGPAT1, TSPAN18, CIZ1, CSNK1D, ZNF213, KLHDC8B,
PRMT2IP, MTFR1L, SLC35A4, MEPCE, MAP3K11, AQP1, ZBTB4, ZYX, BRD3, NCK2, FES, SIX5, PTPN23, SKI, NPRL3, AL049829.1, SELENON, MFNG, PSKH1, TGFB1I1, BAG6, ABHD14B, PIP5K1C, WIZ, CHMP6,
ARAF, SEMA3G, EFS, HPS1, PER2, PRKD2, RP11-958N24.1, FOXJ2, ADGRA2, RNF31, PRAG1, MYLK, ECE1, SPEN, RAI1, SLC9A1, VPS51, MYOM1, USP11, ARHGEF17, RASIP1, SF3A1, MINDY1, MT-ND1, MADD,
MIDN, GSK3A, STAT5A, UCP2, OTUD5, PRKAR2B, ZMIZ1, CALCOCO1, MEF2C, MIR1199, RNPEPL1, AHDC1, SNN, MARCHF2, IQSEC1, ZNF628, SPRYD3, EGR1, SETD1B, MGRN1, FIZ1, GLIS2, MAU2, FKBP8, PCBP1,
BCL9L, WDR81, THRB, TAL1, VAMP2, DAZAP2, FBXW4, ADGRL1, LDLRAP1, KDM6B, ZNF853, OBSL1, STAC2, ZC3H4, TESK1, TFE3, SEPTIN5, SCRN2, TCTA, SCAP, GNG7, TBC1D25, NOTCH4, MEF2D, TPPP,
WDR24, CARD19, ADD1, TRIM8, RBPMS2, DCAKD, HSPA12B, NLRX1, TAF6, ICAM2, CRTC3, RAVER1, CNNM3, NUCB1, AVPR1A, MT-ND4, ZDHHC1, PALM, AKIRIN2, MTURN, MYCT1, DOCK6, ALAD, POM121C, EGF,
PKD1P1, PTPRF, MOCS1, SIDT2, PACS2, PRKCD, VSIG2, CNN1, ARHGAP6, AOC3, TP53I11, SCAF1, PCNX3, GNAZ, XRCC1, CDH5, DAGLA, FLI1, FAXDC2, ZNF142, BTBD2, H3P6, ARID1A, TPP1, WDR6,
ZBTB45, SHKBP1, FERMT3, LAMB2, ZNF219, FAM117A, ZNF574, SELP, CHADL, CLU, DUSP8, ABCA2, NUMA1, RUSF1, WFS1, SAMD4B, ZNF384, CCND3, BBS1, NEURL4, WIPF1, ARMC5, ENTREP1, DOK1, GPR137,
LRP3, AC255361.1, FBRS, DIPK1B, TAB1, PDE2A, RAI2, TREX1, NRGN, RNF44, ZNF777, GIMAP6, EPS15L1, MYO1C, BOK, PNMA8B, ULK1, C1orf115, MAML3, BICRA, TCN2, HLF, PLEKHH3, ZNF423, ILK
